# Fanconi anemia complementation group P

Organism: Homo sapiens
Source: Rat Genome Database disease ontology annotations
Evidence codes: IAGP association of genotype and phenotype

A Fanconi anemia characterized by increased chromosomal instability, progressive bone marrow failure and in some cases skeletal abnormalities that has material basis in homozygous or compound heterozygous mutation in the SLX4 gene on chromosome 16p13.3.

Genes annotated directly (1):
- SLX4 (SLX4 structure-specific endonuclease subunit): IAGP from ClinVar; IAGP from OMIM; IAGP from ClinVar PMID:17576681; 12 more

Identifier: DOID:0111092
Synonyms: FANCP; SLX4-RELATED CONDITION
Parent terms: is a autosomal recessive disease; is a Fanconi anemia
